Relations of Homo sapiens FAT2 in curated interaction databases, through Pathway Commons

FAT2 interacts with DDA1 (BioGRID) [PMID 37689310]; DVL2 (BioGRID) [PMID 34299191]; PDLIM7 (IntAct) [PMID 28514442]; PRKN (BioGRID) [PMID 35256949]; USP7 (BioGRID) [PMID 36243803].